Organism: Danio rerio
Source: Gene Ontology annotations
Aspect: biological process
Evidence codes: IMP mutant phenotype

Genes annotated directly (3):
- atoh1a (atonal bHLH transcription factor 1a): acts upstream of or within, IMP PMID:16678150
- irx4a (iroquois homeobox 4a): acts upstream of or within, IMP PMID:19111617
- neurod1 (neuronal differentiation 1): acts upstream of or within, IMP PMID:16678150

Further genes annotated to more specific terms (7):
- gpr156 (G protein-coupled receptor 156)
- hcn1 (hyperpolarization activated cyclic nucleotide gated potassium channel 1)
- insm1a (INSM transcriptional repressor 1a)
- lrp5 (low density lipoprotein receptor-related protein 5)
- s1pr2 (sphingosine-1-phosphate receptor 2)
- stat3 (signal transducer and activator of transcription 3 (acute-phase response factor))
- tmem132e (transmembrane protein 132E)

GO term: posterior lateral line neuromast hair cell differentiation
The process in which a relatively unspecialized cell acquires specialized features of a posterior lateral line neuromast hair cell. (N.B. This may be development of neuromast hair cell type or a set of cell of neuromast hair cell type. This will involve the change of a cell or set of cells from one cell identity to another). Hair cells are the sensory receptors of the neuromast and are located in a portion of the neuromast called the sensory strip. Each hair cell of the neuromast is morphologically polarized as a result of the relative position of the single kinocilium and the clusters of stereocilia on its apical surface. There are approximately seven hair cells within each neuromast, with each hair cell innervated by afferent and efferent neurons.
Identifier: GO:0048923
Parent terms: is a neuromast hair cell differentiation; part of posterior lateral line neuromast development
Child terms with annotated genes: posterior lateral line neuromast hair cell development (7)
